Organism: Mus musculus
Source: miEAA, GO Annotations indirect mature

microRNAs (5):
mmu-miR-30e-5p, mmu-miR-335-3p, mmu-miR-340-5p, mmu-miR-709, mmu-miR-804

microRNA set: regulation of protein ADP-ribosylation (GO:0010835)
